B cell, Artery
Mus musculus, CellMarker 2.0

Cell Ontology: CL:0000236
Papers: Arterial Sca1 + Vascular Stem Cells Generate De Novo Smooth Muscle for Artery Repair and Regeneration. Cell stem cell 2019 (PMID 31883835)
Tissue: Artery
Condition: normal

Marker genes (1):
- H2-DMb2 (histocompatibility 2, class II, locus Mb2): experiment (PMID 31883835)
